Organism: Mus musculus
Source: MSigDB 2026.2.Mm, Mammalian Phenotype Ontology

Members (5):
Ikzf1, Il2rg, Jak3, Id2, Il6

Gene list: MP_ABSENT_NK_CELLS
absence of lymphocytes that can spontaneously kill a variety of target cells without prior antigenic activation via germline encoded activation receptors, and also regulate immune responses via cytokine release and direct contact with other cells
Exact source: MP:0008046
